# renal hypomagnesemia 3

Organism: Mus musculus
Source: Rat Genome Database disease ontology annotations
Evidence codes: IAGP association of genotype and phenotype; ISO sequence orthology

A hypomagnesemia characterized by autosomal recessive inheritance of excessive urinary Ca(2+) and Mg(2+) excretion that has material basis in homozygous or compound heterozygous mutation in the CLDN16 gene on chromosome 3q28.

Genes annotated directly (1):
- Cldn16 (claudin 16): IAGP from MouseDO; ISO from OMIM; ISO from ClinVar PMID:10390358

Identifier: DOID:0060880
Synonyms: CLDN16-RELATED CONDITION; familial primary hypomagnesemia with hypercalciuria and nephrocalcinosis without severe ocular involvement; FHHNC without severe ocular involvement; HOMG3; primary hypomagnesemia due to defect in renal tubular transport of magnesium; renal hypomagnesemia type 3
Parent terms: is a primary hypomagnesemia
